Relations of Homo sapiens RASGRP4 in MSigDB transcription factor motif sets, through Pathway Commons

RASGRP4 has its expression controlled by CEBPA; REL; RELA.